# PRKCA

Organism: Homo sapiens
Source: miEAA, NPInter mature

microRNAs (11):
hsa-miR-142-3p, hsa-miR-154-3p, hsa-miR-193b-3p, hsa-miR-2115-3p, hsa-miR-33a-3p, hsa-miR-340-3p, hsa-miR-495-3p, hsa-miR-505-3p, hsa-miR-5590-3p, hsa-miR-5688, hsa-miR-603
